Gene list: MP_ABNORMAL_RETINA_CONE_BIPOLAR_CELL_MORPHOLOGY
Species: Mus musculus
Database: MSigDB 2026.2.Mm, Mammalian Phenotype Ontology
Description: any structural anomaly of the retinal bipolar cells that connect to both ganglion and amacrine cells
Exact source: MP:0006075

Members (9):
- Atoh7 (atonal bHLH transcription factor 7)
- Bhlhe22 (basic helix-loop-helix family, member e22)
- Vsx1 (visual system homeobox 1)
- Mef2d (myocyte enhancer factor 2D)
- Dscam (DS cell adhesion molecule)
- Irx5 (Iroquois homeobox 5)
- Gnat2 (G protein subunit alpha transducin 2)
- Crx (cone-rod homeobox)
- Ppt1 (palmitoyl-protein thioesterase 1)
